# Ppd11 neuroblast

Organism: Drosophila melanogaster
Source: Alliance of Genome Resources curated wild-type expression

Neuroblast 11 of the dorsal posterior protocerebrum.

Genes expressed here (1):
- tll (tailless): (embryonic stage 11, in situ reporter) PMID:12835380; (embryonic stage 10, in situ reporter) PMID:12835380

Identifier: FBbt:00005937
Parent terms: is a dorsal posterior protocerebral neuroblast
